TOR signaling
Gallus gallus, Gene Ontology annotations

The series of molecular signals mediated by TOR (Target of rapamycin) proteins, members of the phosphoinositide (PI) 3-kinase related kinase (PIKK) family that act as serine/threonine kinases in response to nutrient availability or growth factors.

Identifier: GO:0031929
Synonyms: target of rapamycin signaling pathway; target of rapamycin signalling pathway; TOR signal transduction; TOR signaling pathway; TOR signalling pathway
Parent terms: is a intracellular signal transduction
Child terms with annotated genes: TORC1 signaling (12); TORC2 signaling (8)
Aspect: biological process
Evidence codes: IBA biological aspect of ancestor; IEA electronic annotation; IMP mutant phenotype; ISS sequence or structural similarity

Genes annotated directly (7):
- EVA1A (eva-1 homolog A, regulator of programmed cell death): involved in, IBA
- GATA3 (GATA binding protein 3): involved in, ISS; IEA
- IGBP1 (immunoglobulin (CD79A) binding protein 1): involved in, IBA
- MLST8 (MTOR associated protein, LST8 homolog): involved in, IEA; IBA
- PIK3AP1 (phosphoinositide-3-kinase adaptor protein 1): involved in, IMP PMID:17029674
- TIPRL (TOR signaling pathway regulator): involved in, IBA
- TLDC1 (TBC/LysM-associated domain containing 1): involved in, IBA; IEA; ISS

Genes annotated directly: involved in, IEA (9):
CCDC88A, DISC1, LARP1, MTOR, RICTOR, RPS6, RPS6KB1, RPS6KB2, RPTOR

Further genes annotated to more specific terms (12):
PINK1, RPS6KA1, RPS6KA2, RPS6KA3, SESN3, RPS6KA5, SYAP1, PRR5L, PRR5, RPS6KA6, CARD11, MAPKAP1
